Elaphe climacophora: curated Gene Ontology annotations
Source: UniProt-GOA
Evidence codes: EXP inferred from experiment

extracellular region (cellular component, GO:0005576)
- C0STK9 (Phospholipase A2 inhibitor gamma subunit B): located in, EXP PMID:19673083
- C0STK6 (Phospholipase A2 inhibitor alpha-like protein): located in, EXP PMID:19673083
- C0STK7 (Phospholipase A2 inhibitor beta): located in, EXP PMID:19673083
- C0STK8 (Phospholipase A2 inhibitor gamma subunit A): located in, EXP PMID:19673083
